Organism: Drosophila melanogaster
Source: TargetScan Fly 7.2
Method: predicted from conserved seed matches in 3' UTRs; 8mer sites are usually the strongest, then 7mer-m8 and 7mer-A1

Predicted targets whose best site is 7mer-a1 (99):
- dx (deltex)
- Ggamma1 (G protein gamma subunit 1)
- chas (chascon)
- Qsox1 (Quiescin sulfhydryl oxidase 1)
- Nlg3 (Neuroligin 3)
- CG12531 (uncharacterized protein)
- Sf3b3 (Splicing factor 3b subunit 3)
- aop (anterior open)
- Teh1 (tipE homolog 1)
- Cad87A (Cadherin 87A)
- Him (Holes in muscle)
- DCX-EMAP (Doublecortin-domain-containing echinoderm-microtubule-associated protein)
- mRpS26 (mitochondrial ribosomal protein S26)
- dpr8 (defective proboscis extension response 8)
- Thor (thor)
- fax (failed axon connections)
- CG4949 (uncharacterized protein)
- Mrp5 (Multidrug resistance protein 5)
- Fbl6 (F-box and leucine-rich repeat protein 6)
- RabX6 (RabX6)
- MTA1-like (Metastasis associated 1-like)
- CG5890 (uncharacterized protein)
- CG10395 (uncharacterized protein)
- ArgRS-m (Arginyl-tRNA synthetase, mitochondrial)
- Apc (APC-like)
- MED19 (Mediator complex subunit 19)
- CG42613 (uncharacterized protein)
- pdm2 (POU domain protein 2)
- Skel (Skeletor)
- Dyrk3 (Dual-specificity tyrosine phosphorylation-regulated kinase 3)
- jing (jing)
- Mhc (Myosin heavy chain)
- CG6700 (uncharacterized protein)
- Atf3 (Activating transcription factor 3)
- Sec24CD (Secretory 24CD)
- ari-1 (ariadne 1)
- BuGZ (Bub3 interacting GLEBS and Zinc finger domain protein)
- SCaMC (Short Calcium-binding Mitochondrial Carrier)
- CG31688 (uncharacterized protein)
- CG10338 (uncharacterized protein)
- Trpml (Transient receptor potential cation channel, mucolipin)
- CG6765 (uncharacterized protein)
- CG9760 (uncharacterized protein)
- Pka-R2 (Protein kinase, cAMP-dependent, regulatory subunit type 2)
- mamo (maternal gene required for meiosis)
- CG2129 (uncharacterized protein)
- side-IV (sidestep IV)
- lgs (legless)
- wgn (wengen)
- Dpp10 (Dipeptidyl peptidase 10)
- Csgalnact (Chondroitin sulfate N-acetylgalactosaminyltransferase)
- AGO1 (Argonaute-1)
- Sox15 (Sox box protein 15)
- Rgk2 (Rad, Gem/Kir family member 2)
- Act88F (Actin 88F)
- Lamtor5 (Late endosomal/lysosomal adaptor, MAPK and MTOR activator 5)
- abd-A (abdominal A)
- Gdap2 (Gdap2)
- Sdc (Syndecan)
- nAChRalpha5 (nicotinic Acetylcholine Receptor alpha5)
- da (daughterless)
- alpha-Est9 (alpha-Esterase-9)
- CG4456 (uncharacterized protein)
- Ace (Acetylcholine esterase)
- tun (tungus)
- Shal (Shaker cognate l)
- Dop2R (Dopamine 2-like receptor)
- CG42638 (uncharacterized protein)
- Kdm5 (Lysine demethylase 5)
- NaCP60E (Na channel protein 60E)
- CG45087 (uncharacterized protein)
- side-III (sidestep III)
- CG43233 (uncharacterized protein)
- Naa80 (N(alpha)-acetyltransferase 80)
- dachs (dachs)
- sr (stripe)
- ss (spineless)
- rin (rasputin)
- PIG-A (Phosphatidylinositol glycan anchor biosynthesis class A)
- elav (embryonic lethal abnormal vision)
- Kul (Kuzbanian-like)
- CG31687 (uncharacterized protein)
- pxb (pxb)
- OtopLa (Otopetrin-like a)
- unc-13-4A (unc-13-4A)
- CG7272 (uncharacterized protein)
- CG17841 (uncharacterized protein)
- cac (cacophony)
- eIF4EHP (eukaryotic translation initiation factor 4E homologous protein)
- Su(fu) (Suppressor of fused)
- Pino (Pinocchio)
- eRF1 (eukaryotic translation release factor 1)
- Ptp10D (Protein tyrosine phosphatase 10D)
- Dop1R2 (Dopamine 1-like receptor 2)
- CG10555 (uncharacterized protein)
- Atpalpha (Na pump alpha subunit)
- fng (fringe)
- Saf-B (Scaffold attachment factor B)
- Ppn (Papilin)

Predicted targets whose best site is 7mer-m8 (36):
5-HT1B, beat-Ic, beat-VII, bowl, Cad86C, CG1090, CG12502, CG13784, CG18549, CG42324, CG42663, CG8861, CG9368, CG9674, ci, cos, DCP2, E(spl)mgamma-HLH, eag, fend, Fer2, fmt, GATAe, Gfrl, jim,
lmd, Lztr1, mei-P26, meng, Orai, Pgant5, RasGAP1, Rdl, Rgk3, shep, sns

Predicted targets whose best site is 8mer (48):
SRPK, stol, VGAT, Tom, frtz, Tis11, alph, nito, E(spl)m3-HLH, nAChRalpha1, ric8a, BobA, Brd, mbc, CG32225, sgll, cpa, CG13667, shakB, fs(1)h, Octalpha2R, CG13698, Nxf3, jeb, lama,
ihog, CG6398, S6kII, Idgf3, CG46244, CG44422, E(spl)m5-HLH, CG10444, CG14234, Samuel, cic, CG14879, hry, CG7990, Ssadh, CG46320, CG13465, ScsbetaG, Glut1, msi, Adar, p130CAS, E(spl)m4-BFM

microRNA family: miR-7-5p
